DBX2 (Homo sapiens): relations recorded in curated interaction databases

DBX2 interacts with ANKHD1 (BioGRID) [PMID 33961781]; ANKRD17 (BioGRID) [PMID 33961781]; KIF14 (BioGRID) [PMID 31586073]; PPP1R10 (BioGRID) [PMID 33961781]; STT3B (IntAct/BioGRID) [PMID 30021884]; ZC3H4 (BioGRID) [PMID 33961781].